KIF3A (Homo sapiens): relations recorded in MSigDB transcription factor motif sets

KIF3A has its expression controlled by IRF1; LEF1; MTF1; NRF1; SP1.